# Triobp

Organism: Mus musculus
Source: miEAA, NPInter mature

microRNAs (28):
- mmu-miR-466h-5p
- mmu-miR-1187
- mmu-miR-297c-3p
- mmu-miR-687
- mmu-miR-466c-3p
- mmu-miR-448-3p
- mmu-miR-10a-3p
- mmu-miR-669g
- mmu-miR-466e-3p
- mmu-miR-10b-3p
- mmu-miR-466a-3p
- mmu-miR-33-3p
- mmu-miR-297b-3p
- mmu-miR-18a-3p
- mmu-miR-1894-3p
- mmu-miR-466d-3p
- mmu-miR-210-3p
- mmu-miR-1963
- mmu-miR-297a-5p
- mmu-miR-18b-5p
- mmu-miR-466j
- mmu-miR-1947-5p
- mmu-miR-691
- mmu-miR-1931
- mmu-miR-466k
- mmu-miR-504-5p
- mmu-miR-466b-3p
- mmu-miR-674-3p
